# PMC7232545 F1

Organism: Homo sapiens
Source: Enrichr library PFOCR Pathways 2023
Set type: genes read from a pathway figure of a published paper
Resource: https://pfocr.wikipathways.org/

Genes (31):
MMP9 FAS CASP3 CDK6 GSK3B BECN1 EGF ATG12 STAT3 CASP8 BID BAD CASP7 JAK2 MTOR LEF1 EGFR PTEN BAX PCNA ATG5 CASP6 CDK4 CASP9 XIAP
HMGB1 LRP6 CDK2 LRP5 MMP2 TRAF2

Study: PMC7232545
